# HOXA10

Organism: Homo sapiens
Source: miEAA, miRTarBase mature

microRNAs (83):
- hsa-miR-1252-3p
- hsa-miR-128-3p
- hsa-miR-1303
- hsa-miR-130a-3p
- hsa-miR-135a-5p
- hsa-miR-142-3p
- hsa-miR-142-5p
- hsa-miR-144-3p
- hsa-miR-149-5p
- hsa-miR-15a-5p
- hsa-miR-15b-5p
- hsa-miR-16-2-3p
- hsa-miR-16-5p
- hsa-miR-1910-3p
- hsa-miR-192-5p
- hsa-miR-195-3p
- hsa-miR-195-5p
- hsa-miR-196a-5p
- hsa-miR-196b-5p
- hsa-miR-204-5p
- hsa-miR-215-5p
- hsa-miR-216a-3p
- hsa-miR-27a-3p
- hsa-miR-27b-3p
- hsa-miR-29a-5p
- hsa-miR-3166
- hsa-miR-3187-3p
- hsa-miR-3192-3p
- hsa-miR-32-3p
- hsa-miR-3201
- hsa-miR-320a-3p
- hsa-miR-338-5p
- hsa-miR-340-5p
- hsa-miR-3611
- hsa-miR-3646
- hsa-miR-3681-3p
- hsa-miR-3688-3p
- hsa-miR-3692-3p
- hsa-miR-379-3p
- hsa-miR-383-3p
- hsa-miR-3920
- hsa-miR-3926
- hsa-miR-3942-5p
- hsa-miR-411-3p
- hsa-miR-424-5p
- hsa-miR-4287
- hsa-miR-4435
- hsa-miR-4469
- hsa-miR-4514
- hsa-miR-4645-5p
- hsa-miR-4666a-3p
- hsa-miR-4666b
- hsa-miR-4673
- hsa-miR-4685-3p
- hsa-miR-4692
- hsa-miR-4701-5p
- hsa-miR-4703-5p
- hsa-miR-4762-3p
- hsa-miR-4775
- hsa-miR-4778-5p
- hsa-miR-4783-3p
- hsa-miR-4791
- hsa-miR-491-3p
- hsa-miR-494-3p
- hsa-miR-497-5p
- hsa-miR-508-5p
- hsa-miR-5093
- hsa-miR-513a-5p
- hsa-miR-544a
- hsa-miR-548s
- hsa-miR-5590-3p
- hsa-miR-588
- hsa-miR-651-3p
- hsa-miR-6511a-5p
- hsa-miR-653-5p
- hsa-miR-6830-5p
- hsa-miR-6838-5p
- hsa-miR-6856-3p
- hsa-miR-6866-5p
- hsa-miR-6867-3p
- hsa-miR-7113-3p
- hsa-miR-8076
- hsa-miR-877-5p
